# WNK3 (WNK lysine deficient protein kinase 3)

Organism: Homo sapiens
Source: KEA3, prePPI library
Content: binding partners predicted by PrePPI

Interacting proteins (189):
PRKCZ, ROR1, STK3, BMPR2, MAP2K1, STK25, SQSTM1, DDR1, MAP4K1, MAP3K3, CDK4, PRKCE, RPS6KC1, SIRT1, RET, ERBB4, GSK3A, CSNK1E, PKN3, LIMK1, MAP3K13, NEK4, AMHR2, DYRK1A, TTBK2,
MAP3K19, MAP2K4, STK32B, LIMK2, PRKCB, SGK2, KALRN, KIT, CAMK1, NEDD4L, PLK3, RPS6KA3, SPEG, ACVR1C, TRIB3, KLHL2, MAP3K11, WNK2, PRKAR2B, DAPK3, TEC, MAP4K3, LTK, PRKCQ, CASP3,
CDK11B, HSP90AB1, FGFR2, SBK2, EPHA10, BMPR1A, MAP3K8, PAK2, PLK1, CAMKK2, PRKCD, ERN2, EGFR, PAK1, RPS6KA4, MARK3, CSNK2A1, PRKACA, CDK13, CAMK2B, SIK1, LMTK1, CDK14, YWHAE, STK33,
YWHAG, YWHAB, YES1, SOX2, PTK2, HSP90AA1, CAMK2A, PRKAR2A, SRC, CHUK, PRKCA, SUMO2, DYRK1B, TGFBR1, CDC42BPG, ABL2, CDK15, ARAF, PRKCI, TESK2, TEX14, STAT1, KLHL3, SGK3, MAP3K7,
EP300, MAPK15, BRCA1, VCP, PHKG1, NEK3, YWHAH, STAT3, GRB2, DAPK1, IRAK1, ERBB3, PDPK1, AAK1, CAMK2G, MARK2, JAK3, PRKAR1B, EIF2AK2, ATM, MAP3K21, STK39, NLK, WNK1, MAP3K4,
APP, TSC22D4, PLK2, AURKA, TRIM28, MAP3K10, CDKL2, FYN, MAP4K5, BMPR1B, PRKCG, PRKACB, KSR2, PKMYT1, CASK, ULK4, RPS6KA5, IGF1R, NEK9, YWHAZ, MYO3B, CDK2, PAK3, AKT1, GSK3B,
KSR1, CSNK2A3, MAPK8, DAPK2, WNK3, WNK4, MAP2K7, CIT, AKT3, MAST3, PTK7, JAK1, MAPKAPK5, TBCK, MATK, BUB1, CAMKK1, PRKD1, MAST1, YWHAQ, GRK5, TTBK1, ACVR2B, AKT2, SRPK2,
GRK2, OXSR1, TRIB1, SIK3, MAP3K20, SFN, STK24, PLS3, STK38, MAST2, DCLK1, PHKG2, CDK1, RUNX1T1
